Gene set: placenta
Species: Homo sapiens
Database: Enrichr library Tissue Protein Expression from ProteomicsDB
Set type: proteins with high abundance in a cell line or tissue by mass spectrometry
Resource: https://www.proteomicsdb.org/

Genes (301):
ABCD1, ABCG2, ABL1, ACAD11, ACVRL1, ADAM12, ADAM15, ADAMTSL4, ADGRL4, AFP, AGPAT5, AGTR1, AKAP1, ALG3, ALG8, ALG9, ALPP, ANKRD40, ANO5, ANO7, ARHGEF15, ARL6IP6, ARSD, ASMT, ATG9A,
ATP11A, ATP13A3, B4GALT4, BMP1, BTN2A1, C1GALT1, C1GALT1C1, C6orf120, C6orf62, CASP5, CASS4, CCDC62, CCDC97, CD28, CD40, CD99L2, CDH26, CDH8, CDS1, CDYL, CEBPB, CEP164, CEP78, CERS5, CHAT,
CHCHD6, CHPF, CHPF2, CHRNA4, CHST14, CHST9, CLCN7, CLDN5, CLDND1, CLN6, CMKLR1, CMTM3, CNST, COX4I2, CRAMP1, CRH, CRYBG2, CSF2RA, CSF3R, CYP19A1, DAGLB, DAPK1, DEGS1, DGAT1, DLK1,
DNAJC16, DPY19L1, EBI3, EDNRB, EGFLAM, EMC4, EMC6, ENTPD2, ERBB2, ERVFRD-1, ERVW-1, FADS3, FAM149B1, FAM162B, FAM3A, FBN2, FBXW7, FCGR2B, FIGNL2, FMNL3, FXR2, FZD2, GAN, GJA1, GLDC,
GPC3, GPR180, GPR39, GRAMD2B, GYPC, HBZ, HCN4, HGF, HHIPL1, HIGD2A, HLA-E, HSD17B1, HSD3B1, HTRA4, HYAL2, HYCC1, ICAM4, INCA1, INHBA, INMT, ISM2, ITPRIP, JTB, JUND, KCNH1,
KCTD5, KDR, KIAA1191, KIAA2013, KIF2B, KIFC2, KIRREL1, KISS1, KMO, LAMC3, LENG9, LEPROT, LIFR, LILRB2, LILRB5, LIMK2, LIN28B, LRCH4, LRRC32, LRRN1, LVRN, LY6G6C, MAFF, MAGEA10, MBD3L5,
MCFD2, MEF2B, MEST, MFF, MFSD2A, MPEG1, MPP7, MPV17L2, MYC, MYL4, MYO19, MYORG, MYPN, NCKAP5L, NFKBIB, NIBAN3, NKIRAS1, NOTUM, NRK, NSL1, NUDT22, OPN1SW, ORMDL2, OVCH1, P2RX1,
PAMR1, PANK3, PAQR7, PCDHB1, PCLO, PEDS1, PEMT, PGAP6, PHLDA2, PHYHIPL, PID1, PIGO, PIP4P1, PISD, PLGRKT, PLPP6, POLQ, POLR3C, PPFIA3, PRDM1, PRKCH, PRODH2, PROX1, PRRC2B, PSEN1,
PSG1, PSG11, PSG2, PSG3, PSG4, PSG5, PSG6, PSG9, PTPRD, PTPRT, RASD1, REEP3, RHBDF2, S1PR1, S1PR2, SCARB1, SCN2A, SEC22A, SELENOI, SERINC1, SFXN5, SGPP1, SH2D3A, SH3D19, SIDT2,
SIGLEC1, SIGLEC6, SLC12A4, SLC16A2, SLC16A4, SLC19A1, SLC19A3, SLC1A3, SLC22A11, SLC23A2, SLC25A32, SLC25A36, SLC26A2, SLC27A6, SLC30A2, SLC30A6, SLC31A1, SLC35A3, SLC35B1, SLC35E1, SLC39A9, SLC40A1, SLC43A2, SLC49A4, SLC52A2,
SLC5A6, SLC67A2, SLC6A4, SLC7A4, SLC7A8, SOAT1, SPTLC3, ST3GAL4, ST3GAL6, ST7, STRA6, SYT10, SYVN1, TAPT1, TBC1D10A, TEK, TGFBR1, TIMELESS, TLCD1, TLR3, TMC4, TMEM106B, TMEM131L, TMEM141, TMEM147,
TMEM165, TMEM208, TMEM209, TMEM40, TMEM50A, TMEM88, TOMM40L, TPCN1, TRAM2, TREX1, TRIP4, TUSC3, TYK2, UBAP1, UBE2J2, VMA12, WRN, YIF1B, YIPF1, YIPF6, ZDHHC13, ZDHHC17, ZDHHC20, ZMYM1, ZNF814,
ZNF845
